Organism: Homo sapiens
Source: miEAA, GO Annotations indirect mature

microRNAs (35):
- hsa-miR-6832-3p
- hsa-miR-8058
- hsa-miR-378i
- hsa-miR-631
- hsa-miR-199a-5p
- hsa-miR-193a-3p
- hsa-miR-200a-3p
- hsa-miR-23b-5p
- hsa-miR-378d
- hsa-miR-142-5p
- hsa-miR-510-3p
- hsa-miR-3679-3p
- hsa-miR-153-5p
- hsa-miR-6826-3p
- hsa-miR-335-5p
- hsa-miR-378e
- hsa-miR-3690
- hsa-miR-378a-3p
- hsa-miR-23a-5p
- hsa-miR-141-3p
- hsa-miR-29b-3p
- hsa-miR-378b
- hsa-miR-378c
- hsa-miR-137-3p
- hsa-miR-145-5p
- hsa-miR-378h
- hsa-miR-619-3p
- hsa-miR-21-5p
- hsa-miR-3661
- hsa-miR-5009-5p
- hsa-miR-378f
- hsa-miR-375-3p
- hsa-miR-148a-3p
- hsa-miR-4446-5p
- hsa-miR-422a

microRNA set: substantia propria of cornea development (GO:1903701)
